PMC7471622-mmc8.xlsx-Up In T2D beta-Table S8 Related To Figure 4B Lists Of Genesets Gene Categories That Were Found Up And Down Regulated In T2D As Compared With Adult Non Diabetic Beta Cells
Homo sapiens, Enrichr library Rummagene signatures

Study: PMC7471622
Set type: gene sets mined from supplementary tables of open-access papers
Resource: https://rummagene.com/

Labelled up (154):
ABL1, ACSM1, ACTA2, ADCY5, AHNAK, APOL1, APOL2, ARRDC2, ATP6V1G2, B2M, B3GALT4, B3GNT3, BBLN, BCHE, CABLES2, CDC42, CFB, CHST8, CKS2, CLDN7, CLEC4A, CLPTM1, COX15, CTDSP1, CTSB,
CYSTM1, DBNDD1, DDA1, DKK3, DNAJB7, DOC2A, DPP10, DSC2, EFCAB5, EGR2, EIF5A, EIF5AL1, ELFN2, FAP, FFAR1, FNBP1L, FTH1, GALE, GBP1, GBP2, GBP3, GGA3, GJB1, GMEB1, GPAM,
GULP1, HFE, HSD11B1, HSP90AA1, HSP90AA4P, HSPA1B, IGSF21, IGSF5, INO80E, INSYN2A, IPO4, IRAK2, ITGB5, ITPKC, JUNB, KDF1, KMO, KRT19, LMNB2, LPAR2, LRRC57, MAP6, MARCKSL1, MINDY3, MIOS,
MMP16, NAT14, NCMAP, NDUFA1, NENF, NFIB, NLE1, NLN, NOTCH2, NR2F6, NTRK2, NUDT1, NXT2, OAS3, PALB2, PDE7A, PDXDC1, PDXDC2P, PHLPP1, PI4K2B, PLEKHA8, PLEKHA8P1, PLOD1, PLXNB2, PMPCA,
POLR1E, PPM1F, PPP2R2B, PRKD1, PRSS8, PSMB9, PTPRN2, RANBP3, REL, RNASEK, RNF24, RPL13, RPL18A, RPL23A, RPS13, S100A6, SGCB, SLC20A2, SLC35B4, SLC5A6, SMPD3, SNX21, SORBS3, SPA17, SPATC1L,
SPSB3, SPTSSA, SPTSSB, ST6GAL1, ST6GALNAC5, TAF5, TAF6L, TAGLN, TAP2, TBC1D23, TC2N, TIAL1, TLCD1, TLCD2, TMEM201, TRPC4AP, TTYH3, UBB, VIL1, WDCP, WDR5, WDR81, WNT5A, YPEL3, YWHAE,
ZNF180, ZNF557, ZNF558, ZNF574
